Organism: Homo sapiens
Source: Enrichr library ARCHS4 TFs Coexp
Set type: genes whose expression correlates most with the named gene across public RNA-seq samples
Resource: http://amp.pharm.mssm.edu/archs4

Genes (299):
AHNAK HDLBP SH3PXD2A TOM1L2 TMEM125 ITGA1 ITPR3 SH3D19 VWF KIRREL1 LTBP4 PHLDB1 CAV2 IL33 ABLIM3 LTBP2 CD248 ZBTB4 TMT1A NTN4 SDF4 MXRA8 PRX DDR2 TGFBR3
JCAD DUOX1 MYO1B SLCO2A1 IGFBP4 ATOH8 CTDSP2 LAMP3 TIMP2 CYGB MINK1 ADAMTS7P3 TNS1 ADCY4 SLC34A2 CNOT12 CDC42BPB H6PD MAFK TNS2 BMP1 MAP4 COL4A2 CYBRD1 NIBAN2
SGMS2 PNPLA2 TMEM184B IGFBP7 BTNL9 TINAGL1 TBX3 MAOA TACC1 TPCN1 TCIM INF2 DRAM1 LRP5 CLEC14A MYH9 SYDE1 CTIF SASH1 DAB2IP ABI3BP SLIT3 ZCCHC24 FOXF1 C1S
SFTPA1 TMEM63B SYNPO EPB41L2 SFTPD PCOLCE2 EPS8L2 CALCOCO1 PDZD2 TEK TANC1 ATP11A LMO7 CAVIN1 EMILIN1 PXDC1 VEGFD CLDN5 A2M MAP3K6 MCAM NOTCH4 ABCA3 ARHGAP31 SDC4
AEBP1 LRP10 LRRC32 CYP4B1 SUSD2 ADAMTS1 NFIC ANGPTL2 AMOTL2 LAMA4 MRC2 IL13RA1 NHERF2 RPS6KA2 NDST1 TRIM8 FMO2 LRP1 MS4A15 EMP1 CTNNA1 C1QTNF5 ANO6 MYLK RBMS2
SMAD6 IL6ST SOX18 PTPN21 FBLN5 KIF1C HSPA12B ADD1 CRIM1 PLXND1 DCN ATP2B4 CCN1 PTPRB BGN ADH1B RRBP1 CX3CL1 TAOK2 PCYOX1 NPNT SNX33 AQP1 LAMB2 SFTA2
AC255361.1 SLC12A4 DLC1 C1QTNF1 CSRP1 CYTH3 SKI FBLN2 LPCAT1 PTPRM CEBPD ACVRL1 TNS3 FCN3 FMOD DOCK9 PLSCR4 SFTPA2 RHOBTB2 PALM2AKAP2 RAB5B TSPAN9 SNED1 ROS1 CTNND1
LAMP1 COL6A2 TMBIM1 NAPSA AOC3 ECE1 MTUS1 RIPOR1 CLDN18 MPRIP PALMD FZD4 LAMA5 C1R IL1R1 CLIC5 TCF21 CD151 SCARA5 SERPING1 TGM2 LTBP3 ITGB5 HSPG2 CLEC3B
GRK5 ADGRA2 THBD C1orf116 EHD2 NDNF CDC50A PLPP3 EPHX1 VASN CASKIN2 CRTAP CYP2B7P NUCB1 NFE2L1 WFS1 OSMR CAST CAPN2 LAMB1 TNXB MMRN2 ZC3H7B MYL9 COL15A1
ROBO4 ALDH2 SFTPC NR4A1 NPR1 SVEP1 EMP2 PLA2G4F CAV1 COBLL1 HEG1 ADGRF5 CDH5 NID1 CYB5R3 MGLL TBC1D2B DOCK6 SELENON PARVA ACADVL ALS2CL RASIP1 RHOB MFAP4
UNC13B BCAR1 ARHGEF17 SIK2 FLT4 TMEM100 YAP1 PODN QSOX1 RAPGEF3 STOM VEGFA APP GAS6 CTSH LYVE1 TGFBR2 BOK RAMP3 SFTPB MYO1C RTKN2 SORBS3 BCL2L2 CD81
HTRA1 GPIHBP1 MYOF RRAS MMP2 PRELP PDGFRB ITPKC APLP2 KLF9 ENG KANK2 SEMA3G SHANK3 CD93 PLXNB2 SLC26A9 LAMC1 CHRDL1 SOD3 NBL1 RETSAT TGOLN2 SPTBN1

Gene list: EPAS1 human tf ARCHS4 coexpression
